Gene list: LINC02687
Species: Homo sapiens
Database: Enrichr library lncHUB lncRNA Co-Expression
Set type: genes whose expression correlates most with the named gene across public RNA-seq samples
Resource: https://amp.pharm.mssm.edu/lnchub/

Genes (100):
- TRPV3 (transient receptor potential cation channel subfamily V member 3)
- PLA2G4E (phospholipase A2 group IVE)
- ANXA8 (annexin A8)
- PGLYRP4 (peptidoglycan recognition protein 4)
- NIPAL4 (NIPA like domain containing 4)
- PKP1 (plakophilin 1)
- SOWAHC (sosondowah ankyrin repeat domain family member C)
- IRF6 (interferon regulatory factor 6)
- S100A2 (S100 calcium binding protein A2)
- IL20RB (interleukin 20 receptor subunit beta)
- PTGFRN (prostaglandin F2 receptor inhibitor)
- MEAK7 (MTOR associated protein MEAK7)
- CLCA2 (chloride channel accessory 2)
- TM4SF19-DYNLT2B (TM4SF19-DYNLT2B readthrough (NMD candidate))
- KRT6B (keratin 6B)
- WDR53 (WD repeat domain 53)
- CDH3 (cadherin 3)
- SLC2A1 (solute carrier family 2 member 1)
- THBD (thrombomodulin)
- PCYT1A (phosphate cytidylyltransferase 1A, choline)
- ADGRF4 (adhesion G protein-coupled receptor F4)
- NECTIN1 (nectin cell adhesion molecule 1)
- TYMP (thymidine phosphorylase)
- KRT6A (keratin 6A)
- PERP (p53 apoptosis effector related to PMP22)
- FABP5 (fatty acid binding protein 5)
- BICD2 (BICD cargo adaptor 2)
- IVL (involucrin)
- SACK1B (scaffolding CK1 anchoring protein B)
- LHX5 (LIM homeobox 5)
- PEDS1 (plasmanylethanolamine desaturase 1)
- DSG3 (desmoglein 3)
- GNA15 (G protein subunit alpha 15)
- BNC1 (basonuclin zinc finger protein 1)
- GJB3 (gap junction protein beta 3)
- LTB4R (leukotriene B4 receptor)
- SPRR1B (small proline rich protein 1B)
- SACK1C (scaffolding CK1 anchoring protein C)
- GJB6 (gap junction protein beta 6)
- DSP (desmoplakin)
- GPC1 (glypican 1)
- TRIM29 (tripartite motif containing 29)
- CIROZ (ciliated left-right organizer protein containing ZP-N domains)
- DSC3 (desmocollin 3)
- PRRG4 (proline rich and Gla domain 4)
- GJB2 (gap junction protein beta 2)
- FBXO45 (F-box protein 45)
- CFAP251 (cilia and flagella associated protein 251)
- DUSP7 (dual specificity phosphatase 7)
- SFN (stratifin)
- KRT14 (keratin 14)
- TUBA4A (tubulin alpha 4a)
- SLC10A6 (solute carrier family 10 member 6)
- IFFO2 (intermediate filament family orphan 2)
- KRT3 (keratin 3)
- LTB4R2 (leukotriene B4 receptor 2)
- RIN1 (Ras and Rab interactor 1)
- COL7A1 (collagen type VII alpha 1 chain)
- HES2 (hes family bHLH transcription factor 2)
- FSCN1 (fascin actin-bundling protein 1)
- ULBP2 (UL16 binding protein 2)
- FAT2 (FAT atypical cadherin 2)
- TMEM154 (transmembrane protein 154)
- GPR68 (G protein-coupled receptor 68)
- ATP1B3 (ATPase Na+/K+ transporting subunit beta 3)
- TRIM7 (tripartite motif containing 7)
- GSDMC (gasdermin C)
- GPR87 (G protein-coupled receptor 87)
- MAPK6 (mitogen-activated protein kinase 6)
- SOX15 (SRY-box transcription factor 15)
- THSD1 (thrombospondin type 1 domain containing 1)
- TP63 (tumor protein p63)
- FGFBP1 (fibroblast growth factor binding protein 1)
- SERPINB5 (serpin family B member 5)
- TENM2 (teneurin transmembrane protein 2)
- CARD17P (caspase recruitment domain family member 17, pseudogene)
- SACK1G (scaffolding CK1 anchoring protein G)
- KRT75 (keratin 75)
- PKP3 (plakophilin 3)
- CERS3 (ceramide synthase 3)
- KLC3 (kinesin light chain 3)
- IPPK (inositol-pentakisphosphate 2-kinase)
- ANXA8L1 (annexin A8 like 1)
- GJB5 (gap junction protein beta 5)
- HRAS (HRas proto-oncogene, GTPase)
- PGLYRP3 (peptidoglycan recognition protein 3)
- KRT5 (keratin 5)
- TM4SF19 (transmembrane 4 L six family member 19)
- LAD1 (ladinin 1)
- DSC2 (desmocollin 2)
- PARD6G (par-6 family cell polarity regulator gamma)
- IL36G (interleukin 36 gamma)
- CENPP (centromere protein P)
- MICALL1 (MICAL like 1)
- KRT6C (keratin 6C)
- KRT72 (keratin 72)
- KRT17 (keratin 17)
- DENND2C (DENN domain containing 2C)
- KRT16 (keratin 16)
- TP53AIP1 (tumor protein p53 regulated apoptosis inducing protein 1)
